Organism: Homo sapiens
Source: Enrichr library DisGeNET
Set type: genes associated with a disease
Resource: https://www.disgenet.org

Genes (21):
SBF2 SLC25A46 NEFL LMNA MPZ MTMR2 FIG4 FGD4 GJB1 NDRG1 EGR2 LRSAM1 PMP22 GDAP1 TRPV4 GARS1 COX6A1 SH3TC2 MORC2 KIF1B HOXD10

Gene set: Roussy-Levy Syndrome (disorder)
